Organism: Rattus norvegicus
Source: Gene Ontology annotations
Aspect: biological process
Evidence codes: IBA biological aspect of ancestor; IEA electronic annotation; ISO sequence orthology; ISS sequence or structural similarity

Genes annotated directly (12):
- Bscl2: acts upstream of or within, ISO | involved in, ISS; ISO
- Cds1 (CDP-diacylglycerol synthase 1): involved in, ISS; IBA; IEA; ISO
- Cds2 (CDP-diacylglycerol synthase 2): involved in, ISS; IBA; ISO
- Fitm1 (fat storage-inducing transmembrane protein 1): involved in, IBA; IEA; ISO
- Fitm2 (fat storage-inducing transmembrane protein 2): involved in, IBA; IEA; ISO
- Mospd2 (motile sperm domain containing 2): involved in, IEA; ISO
- Pla2g4c (phospholipase A2 group IVC): involved in, IEA; ISO
- Rab40c (Rab40c, member RAS oncogene family): involved in, ISO
- Rnf213 (ring finger protein 213): involved in, ISO
- Smim22 (small integral membrane protein 22): involved in, ISO
- Sqle (squalene epoxidase): involved in, ISS; IEA; ISO
- Zfyve1 (zinc finger FYVE-type containing 1): involved in, IBA; IEA; ISO

Genes annotated directly: acts upstream of or within, ISO (5):
Fabp4, Fabp1, Plin5, Fabp2, Negr1

Genes annotated directly: involved in, ISS; ISO (4):
Aup1, Dab2ip, Ldaf1, Pisd

GO term: lipid droplet formation
A process that results in the assembly, arrangement of constituent parts of a lipid droplet.
Identifier: GO:0140042
Synonyms: adiposome formation; lipid body formation; lipid particle formation
Parent terms: is a lipid droplet organization; is a membraneless organelle assembly; part of lipid storage
